Organism: Homo sapiens
Source: miEAA, miRWalk GO mature

microRNAs (47):
- hsa-miR-1914-5p
- hsa-miR-26a-5p
- hsa-miR-148a-3p
- hsa-miR-335-5p
- hsa-miR-221-3p
- hsa-miR-214-3p
- hsa-let-7e-5p
- hsa-miR-98-5p
- hsa-miR-18a-3p
- hsa-miR-16-5p
- hsa-miR-338-3p
- hsa-miR-26b-5p
- hsa-miR-193b-3p
- hsa-miR-99a-5p
- hsa-miR-615-3p
- hsa-miR-21-5p
- hsa-miR-124-3p
- hsa-miR-34a-5p
- hsa-miR-93-3p
- hsa-miR-370-3p
- hsa-miR-20a-3p
- hsa-miR-186-5p
- hsa-miR-1-3p
- hsa-miR-1224-5p
- hsa-miR-125a-3p
- hsa-miR-10b-5p
- hsa-miR-3615
- hsa-miR-324-3p
- hsa-miR-3619-5p
- hsa-miR-27a-3p
- hsa-miR-92b-3p
- hsa-miR-1260b
- hsa-miR-145-5p
- hsa-miR-30c-5p
- hsa-let-7b-5p
- hsa-miR-155-5p
- hsa-miR-421
- hsa-miR-99b-5p
- hsa-miR-425-5p
- hsa-miR-125b-5p
- hsa-miR-31-5p
- hsa-miR-484
- hsa-miR-92a-3p
- hsa-miR-132-3p
- hsa-miR-15a-3p
- hsa-miR-181a-5p
- hsa-miR-93-5p

microRNA set: GO0046580 negative regulation of ras protein signal transduction
